Disease: achondrogenesis type II
Species: Homo sapiens
Database: GenCC gene-disease validity submissions
Identifier: MONDO:0008702

Genes (1):
- COL2A1 (collagen type II alpha 1 chain): strong (autosomal dominant, Ambry Genetics); definitive (autosomal dominant, ClinGen) PMID:3033664 PMID:7741714; strong (autosomal dominant, Labcorp Genetics (formerly Invitae)) PMID:2572591 PMID:7741714; supportive (autosomal dominant, Orphanet) PMID:10797431; 1 more
